Vascular smooth muscle cell(VSMC), Skin
Homo sapiens, CellMarker 2.0

Papers: Second-Strand Synthesis-Based Massively Parallel scRNA-Seq Reveals Cellular States and Molecular Features of Human Inflammatory Skin Pathologies. Immunity 2020 (PMID 33053333)
Tissue: Skin
Condition: normal

Marker genes (1):
- TAGLN (transgelin): experiment (PMID 33053333)
